# perikaryon

Organism: Mus musculus
Source: Gene Ontology annotations
Aspect: cellular component
Evidence codes: EXP inferred from experiment; IBA biological aspect of ancestor; IDA direct assay; IEA electronic annotation; ISO sequence orthology; ISS sequence or structural similarity

The portion of the cell soma (neuronal cell body) that excludes the nucleus.

Genes annotated directly (78):
- Adam11 (a disintegrin and metallopeptidase domain 11): located in, EXP PMID:26269648; IEA
- Adcyap1 (adenylate cyclase activating polypeptide 1): is active in, IBA
- Amigo1 (adhesion molecule with Ig like domain 1): located in, EXP PMID:22056818; IEA
- Astn1 (astrotactin 1): located in, EXP PMID:20573900; IEA
- Astn2 (astrotactin 2): located in, EXP PMID:20573900; IEA
- Atoh7 (atonal bHLH transcription factor 7): located in, IDA PMID:17977745; IEA
- Btd (biotinidase): located in, IDA (part of neuron; part of cochlear ganglion) PMID:16107307
- C9orf72 (C9orf72, member of C9orf72-SMCR8 complex): located in, IDA PMID:26408000; ISS; IEA; ISO
- Ckap5 (cytoskeleton associated protein 5): is active in, IDA PMID:23936366
- Cntnap3 (contactin associated protein-like 3): is active in, IDA PMID:26389685
- Cplx1 (complexin 1): located in, EXP PMID:7635198; IEA; ISO
- Cpne5 (copine V): located in, EXP PMID:18614158; IEA
- Cpne6 (copine VI): located in, EXP PMID:9886090; IEA
- Crmp1 (collapsin response mediator protein 1): located in, EXP PMID:14685275; IEA
- Dbnl (drebrin-like): located in, EXP PMID:11309416; IEA
- Dip2b (disco interacting protein 2 homolog B): located in, IDA PMID:32153366; IEA
- Dmwd (dystrophia myotonica-containing WD repeat motif): located in, EXP PMID:12691844; IEA
- Elavl4 (ELAV like RNA binding protein 4): located in, EXP PMID:21389246; IEA; ISO
- Eno2 (enolase 2, gamma neuronal): located in, IDA (part of neuron) PMID:9671661
- Epm2a (epilepsy, progressive myoclonic epilepsy, type 2 gene alpha): located in, IDA PMID:15102711
- Fchsd1 (FCH and double SH3 domains 1): located in, EXP PMID:26567222; IEA
- Flna (filamin, alpha): located in, EXP PMID:25358863; IEA
- Fmr1 (fragile X messenger ribonucleoprotein 1): located in, IDA PMID:14613971; EXP PMID:16908410; EXP PMID:18805096; IDA PMID:19193898; 3 more
- G3bp1 (G3BP stress granule assembly factor 1): located in, EXP PMID:15086518; IEA
- Ghrh (growth hormone releasing hormone): is active in, IBA | located in, ISO
- Gigyf2 (GRB10 interacting GYF protein 2): is active in, IBA | located in, IDA (part of hippocampus pyramidal layer; part of dentate gyrus of hippocampal formation) PMID:20670374; IEA; ISO
- Glra1 (glycine receptor, alpha 1 subunit): located in, EXP PMID:24801766; IEA
- Glra3 (glycine receptor, alpha 3 subunit): located in, EXP PMID:19723286; IEA; ISO
- Glra4 (glycine receptor, alpha 4 subunit): located in, EXP PMID:17154252; IEA
- Hdac6 (histone deacetylase 6): located in, IDA PMID:16933150; IEA
- Kcna1 (potassium voltage-gated channel, shaker-related subfamily, member 1): located in, EXP PMID:12611922; IDA PMID:26269648; EXP PMID:8046438; IEA; 1 more
- Kcna2 (potassium voltage-gated channel, shaker-related subfamily, member 2): located in, EXP PMID:26269648; IDA PMID:8046438; IEA; ISO
- Kcnb1 (potassium voltage gated channel, Shab-related subfamily, member 1): located in, EXP PMID:22056818; EXP PMID:24477962; ISS; IEA; 1 more
- Kcnc2 (potassium voltage gated channel, Shaw-related subfamily, member 2): located in, IDA PMID:10531438; EXP PMID:10903572; IDA PMID:12000114; EXP PMID:15317859; 3 more
- Kcnc3 (potassium voltage gated channel, Shaw-related subfamily, member 3): located in, EXP PMID:15217387; IEA
- Kcnd2 (potassium voltage-gated channel, Shal-related family, member 2): located in, EXP PMID:11040264; EXP PMID:16009497; EXP PMID:17122053; EXP PMID:22098631; 2 more
- Kcnk1 (potassium channel, subfamily K, member 1): located in, EXP PMID:12855359; EXP PMID:17079103; EXP PMID:25406588; IEA; 1 more
- Kndc1 (kinase non-catalytic C-lobe domain (KIND) containing 1): located in, EXP PMID:17984326; IEA
- Lrit3 (leucine-rich repeat, immunoglobulin-like and transmembrane domains 3): located in, EXP PMID:25997951; IEA
- Mgat5 (mannoside acetylglucosaminyltransferase 5): located in, EXP PMID:10700233; IEA
- Neurl1a (neuralized E3 ubiquitin protein ligase 1A): located in, IDA PMID:22153079; IEA
- Neurog1 (neurogenin 1): located in, IDA PMID:15065125
- Ngfr (nerve growth factor receptor (TNFR superfamily, member 16)): located in, EXP PMID:22155786; IEA; ISO
- Nucb2 (nucleobindin 2): located in, EXP PMID:10915798; IEA
- Olfm1 (olfactomedin 1): located in, EXP PMID:22923615; IEA
- Opn4 (opsin 4 (melanopsin)): located in, EXP PMID:11834834; IEA
- Pals1 (protein associated with LIN7 1, MAGUK family member): located in, EXP PMID:15234345; IEA
- Pi4k2a (phosphatidylinositol 4-kinase type 2 alpha): located in, EXP PMID:21998198; IEA; ISO
- Prph (peripherin): located in, EXP PMID:17899157; EXP PMID:18709437; EXP PMID:20132868; IEA; 1 more
- Ptprs (protein tyrosine phosphatase receptor type S): located in, EXP PMID:21454754; IEA
- Rack1 (receptor for activated C kinase 1): located in, EXP PMID:16414032; IEA
- Rbfox3 (RNA binding protein, fox-1 homolog (C. elegans) 3): located in, IDA (part of CNS neuron (sensu Vertebrata); part of cerebral cortex) PMID:19646951; IDA (part of CNS neuron (sensu Vertebrata); part of cerebellum) PMID:19646951
- Rcvrn (recoverin): located in, EXP PMID:28151698; IEA
- Rgs8 (regulator of G-protein signaling 8): located in, IEA; ISO
- Rnf112 (ring finger protein 112): located in, EXP PMID:26951452; IEA
- Rufy3 (RUN and FYVE domain containing 3): located in, IDA PMID:24720729; ISS; IEA; ISO
- Scn1b (sodium channel, voltage-gated, type I, beta): located in, EXP PMID:19710327; IEA; ISO
- Sema4f (sema domain, immunoglobulin domain (Ig), TM domain, and short cytoplasmic domain): located in, EXP PMID:21945643; IEA
- Septin14 (septin 14): located in, IDA PMID:20181826; IEA
- Septin4 (septin 4): located in, IDA PMID:20181826; IEA
- Serpini1 (serine (or cysteine) peptidase inhibitor, clade I, member 1): located in, EXP PMID:17040209; IEA; ISO
- Shtn1 (shootin 1): located in, IDA PMID:23864681; IEA; ISO
- Sirt2 (sirtuin 2): located in, IDA PMID:16933150; IEA; ISO
- Slc4a10 (solute carrier family 4, sodium bicarbonate cotransporter-like, member 10): located in, EXP PMID:23056253; IEA
- Slc5a7 (solute carrier family 5 (choline transporter), member 7): is active in, IBA | located in, ISO
- Sorcs2 (sortilin-related VPS10 domain containing receptor 2): located in, EXP PMID:28469074; IEA; ISO
- Syap1 (synapse associated protein 1): located in, IDA PMID:27344443; IEA
- Synpo (synaptopodin): located in, EXP PMID:9314539; IEA
- Syt11 (synaptotagmin XI): located in, EXP PMID:30808661; ISS; IEA; ISO
- Th (tyrosine hydroxylase): is active in, IBA | located in, IDA PMID:10350535; ISO; IEA
- Tiam2 (T cell lymphoma invasion and metastasis 2): located in, EXP PMID:11707441; IEA
- Tmem100 (transmembrane protein 100): located in, IDA PMID:23485812; IEA; ISO
- Tmprss11c (transmembrane protease, serine 11c): located in, IDA PMID:18215125; IEA
- Top1 (topoisomerase (DNA) I): located in, IDA (part of astrocyte; part of hypothalamus) PMID:16261531; IDA (part of astrocyte; part of cerebellum) PMID:16261531
- Ttll7 (tubulin tyrosine ligase-like family, member 7): located in, EXP PMID:16901895; EXP PMID:17499049; IEA
- Ubxn2a (UBX domain protein 2A): located in, EXP PMID:26265139; IEA
- Wdfy3 (WD repeat and FYVE domain containing 3): located in, EXP PMID:27648578; IEA
- Zpr1 (ZPR1 zinc finger): located in, IDA PMID:22422766

Genes annotated directly: located in, ISS; IEA; ISO (36):
- App (amyloid beta precursor protein)
- Azin2 (antizyme inhibitor 2)
- Cacna1c (calcium channel, voltage-dependent, L type, alpha 1C subunit)
- Cdk5r1 (cyclin dependent kinase 5, regulatory subunit 1)
- Cib1 (calcium and integrin binding 1)
- Cplx2 (complexin 2)
- Ctnnd2 (catenin delta 2)
- Dhx36 (DEAH-box helicase 36)
- Dlg2 (discs large MAGUK scaffold protein 2)
- Drp2 (dystrophin related protein 2)
- Fyn (Fyn proto-oncogene, Src family tyrosine kinase)
- Fzd5 (frizzled class receptor 5)
- Gap43 (growth associated protein 43)
- Grip1 (glutamate receptor interacting protein 1)
- Kcnb2 (potassium voltage gated channel, Shab-related subfamily, member 2)
- Kcne3 (potassium voltage-gated channel, Isk-related subfamily, gene 3)
- Kcnh1 (potassium voltage-gated channel, subfamily H (eag-related), member 1)
- Kif5a (kinesin family member 5A)
- Klhl24 (kelch-like 24)
- Lrrk2 (leucine-rich repeat kinase 2)
- Luzp1 (leucine zipper protein 1)
- Lypd6 (LY6/PLAUR domain containing 6)
- Myo1d (myosin ID)
- Nav2 (neuron navigator 2)
- Nppa (natriuretic peptide type A)
- Oprm1 (opioid receptor, mu 1)
- Ptprn (protein tyrosine phosphatase receptor type N)
- Rogdi (rogdi homolog)
- Rtn4r (reticulon 4 receptor)
- Rtn4rl1 (reticulon 4 receptor-like 1)
- Rtn4rl2 (reticulon 4 receptor-like 2)
- Slc2a3 (solute carrier family 2 (facilitated glucose transporter), member 3)
- Slc8a3 (solute carrier family 8 (sodium/calcium exchanger), member 3)
- Smn1 (survival motor neuron 1)
- Tmem266 (transmembrane protein 266)
- Trpm2 (transient receptor potential cation channel, subfamily M, member 2)

Genes annotated directly: located in, IEA (4):
- Cdk5 (cyclin dependent kinase 5)
- Cnr2 (cannabinoid receptor 2)
- Ddn (dendrin)
- Tbc1d24 (TBC1 domain family, member 24)

Genes annotated directly: located in, ISO (74):
- Aif1 (allograft inflammatory factor 1)
- Anxa5 (annexin A5)
- Arpc2 (actin related protein 2/3 complex, subunit 2)
- Asl (argininosuccinate lyase)
- Atp7a (ATPase, copper transporting, alpha polypeptide)
- Bdnf (brain derived neurotrophic factor)
- Bglap (bone gamma carboxyglutamate protein)
- Bglap2 (bone gamma-carboxyglutamate protein 2)
- Bglap3 (bone gamma-carboxyglutamate protein 3)
- Cacna1a (calcium channel, voltage-dependent, P/Q type, alpha 1A subunit)
- Cacna1d (calcium channel, voltage-dependent, L type, alpha 1D subunit)
- Cacna1e (calcium channel, voltage-dependent, R type, alpha 1E subunit)
- Cacna1f (calcium channel, voltage-dependent, alpha 1F subunit)
- Cacna1h (calcium channel, voltage-dependent, T type, alpha 1H subunit)
- Camk2b (calcium/calmodulin-dependent protein kinase II, beta)
- Cck (cholecystokinin)
- Chrna10 (cholinergic receptor, nicotinic, alpha polypeptide 10)
- Ckmt1 (creatine kinase, mitochondrial 1, ubiquitous)
- Clu (clusterin)
- Cnga2 (cyclic nucleotide gated channel alpha 2)
- Cnga3 (cyclic nucleotide gated channel alpha 3)
- Cnga4 (cyclic nucleotide gated channel alpha 4)
- Cpe (carboxypeptidase E)
- Crhr2 (corticotropin releasing hormone receptor 2)
- Csf1r (colony stimulating factor 1 receptor)
- Cyp11a1 (cytochrome P450, family 11, subfamily a, polypeptide 1)
- Drd4 (dopamine receptor D4)
- Esr1 (estrogen receptor 1 (alpha))
- Esr2 (estrogen receptor 2 (beta))
- Fus (fused in sarcoma)
- Gabbr1 (gamma-aminobutyric acid type B receptor subunit 1)
- Gabbr2 (gamma-aminobutyric acid type B receptor subunit 2)
- Gjc2 (gap junction protein, gamma 2)
- Glrb (glycine receptor, beta subunit)
- Glul (glutamate-ammonia ligase)
- Got2 (glutamatic-oxaloacetic transaminase 2, mitochondrial)
- Gria2 (glutamate receptor, ionotropic, AMPA2 (alpha 2))
- Gria3 (glutamate receptor, ionotropic, AMPA3 (alpha 3))
- Grik3 (glutamate receptor, ionotropic, kainate 3)
- Grik4 (glutamate receptor, ionotropic, kainate 4)
- Grik5 (glutamate receptor, ionotropic, kainate 5 (gamma 2))
- Hnrnpa2b1 (heterogeneous nuclear ribonucleoprotein A2/B1)
- Hpca (hippocalcin)
- Hspb1 (heat shock protein family B (small) member 1)
- Ifng (interferon gamma)
- Itga8 (integrin alpha 8)
- Kcnab1 (potassium voltage-gated channel, shaker-related subfamily, beta member 1)
- Map2k4 (mitogen-activated protein kinase kinase 4)
- Mapk1 (mitogen-activated protein kinase 1)
- Mapk10 (mitogen-activated protein kinase 10)
- Mapk8 (mitogen-activated protein kinase 8)
- Mapk9 (mitogen-activated protein kinase 9)
- Naip2 (NLR family, apoptosis inhibitory protein 2)
- Nefh (neurofilament, heavy polypeptide)
- Nefm (neurofilament, medium polypeptide)
- Nell2 (NEL-like 2)
- Ngb (neuroglobin)
- Ntrk2 (neurotrophic tyrosine kinase, receptor, type 2)
- Ntsr2 (neurotensin receptor 2)
- Pam (peptidylglycine alpha-amidating monooxygenase)
- Pcmt1 (protein-L-isoaspartate (D-aspartate) O-methyltransferase 1)
- Pcsk1 (proprotein convertase subtilisin/kexin type 1)
- Pcsk2 (proprotein convertase subtilisin/kexin type 2)
- Pcsk5 (proprotein convertase subtilisin/kexin type 5)
- Pde10a (phosphodiesterase 10A)
- Pde11a (phosphodiesterase 11A)
- Pdpk1 (3-phosphoinositide dependent protein kinase 1)
- Pgr (progesterone receptor)
- Pnmt (phenylethanolamine-N-methyltransferase)
- Ptpn5 (protein tyrosine phosphatase, non-receptor type 5)
- Reln (reelin)
- Resp18 (regulated endocrine-specific protein 18)
- Slc1a1 (solute carrier family 1 (neuronal/epithelial high affinity glutamate transporter, system Xag), member 1)
- Slc8a2 (solute carrier family 8 (sodium/calcium exchanger), member 2)

Genes annotated directly: located in, ISO; IEA (32):
Ass1, Brd1, Ccl2, Clcn2, Crh, Cryab, Drd2, Efna2, Endog, Epha4, Ercc8, Gnrh1, Grik2, Hspa8, Htr5a, Itga1, Map1b, Map2k1, Napa, Ncdn, Npff, Npy, Ntsr1, Oprk1, Pde9a,
Penk, Ppp1ca, Ppp5c, Rgs7bp, Slc12a5, Slc17a8, Ucn

Genes annotated directly: located in, ISS; ISO (5):
Crhbp Nsmf Ccr2 Mcrs1 Ctsl

Identifier: GO:0043204
Parent terms: is a cellular anatomical structure; part of neuronal cell body
